GO term: NADH binding
Species: Pseudomonas aeruginosa PAO1
Database: Gene Ontology annotations
Description: Binding to the reduced form, NADH, of nicotinamide adenine dinucleotide, a coenzyme involved in many redox and biosynthetic reactions.
Identifier: GO:0070404
Synonyms: NAD (reduced) binding; reduced NAD binding; reduced nicotinamide adenine dinucleotide binding
Parent terms: is a anion binding; is a NAD binding
Aspect: molecular function
Evidence codes: IDA direct assay

Genes annotated directly (1):
- wbpB (UDP-N-acetyl-2-amino-2-deoxy-D-glucuronate oxidase): enables, IDA PMID:20690587
